CSTB
Homo sapiens, Harmonizome dataset Pathway Commons Protein-Protein Interactions

cystatin B (stefin B). The cystatin superfamily encompasses proteins that contain multiple cystatin-like sequences. Some of the members are active cysteine protease inhibitors, while others have lost or perhaps never acquired this inhibitory activity. There are three inhibitory families in the superfamily, including the type 1 cystatins (stefins), type 2 cystatins and kininogens. This gene encodes a stefin that functions as an intracellular thiol protease inhibitor. The protein is able to form a dimer stabilized by noncovalent forces, inhibiting papain and cathepsins l, h and b. The protein is thought to play a role in protecting against the proteases leaking from lysosomes. Evidence indicates that mutations in this gene are responsible for the primary defects in patients with progressive myoclonic epilepsy (EPM1). [provided by RefSeq, Jul 2008] (NCBI Entrez Gene Database, 1476)

Link: http://www.ncbi.nlm.nih.gov/gene/1476
Set type: interacting protein
Association: protein-protein associations from low-throughput or high-throughput protein-protein interaction data
Measurement: association by data aggregation

Genes (724):
ACTN1, PDAP1, HNRNPH1, IGF2BP2, PCBP2, LGALS3BP, CALR, SNRPD1, NCOA7, NOP2, IPO5, HNRNPDL, CCT7, SPRY2, CFL1, XRN2, KPNB1, PINX1, AHNAK, RRP1, HNRNPK, RBM22, EXOSC10, BUB3, SAFB,
ANK2, NEK1, EIF5A2, PRDX4, RPL31, YBX1, DAP3, TOP1, ARG1, PRDX3, RCBTB1, RPL27, TUBB4B, RPL8, MYBL1, KRT27, SEC24A, CTSD, HSP90B1, SRRM2, KRT71, ECH1, RCN2, STRBP, RBM15,
GFAP, BRIX1, MAP1B, SERPINB2, KCNH2, HNRNPU, HLA-B, E2F4, UBE2L3, GYS1, H1-2, RPL13A, RPL10L, RAB1A, GMPS, SRPX, IRS4, RBMX, KRT16, ANXA2, ACACA, SLC25A13, PPIA, SRSF7, S100A8,
TEFM, POLR2A, PSME3, PDCD6IP, CBS, SARNP, PRMT1, RPLP1, TPR, ACTBL2, RPL18A, TBL1XR1, KRT1, NBR1, MOV10, BAG3, PDHB, SF3A1, SPTLC1, RPS8, SMARCB1, TBC1D2B, SEC24C, CDC5L, SLC25A6,
AGO1, XPO1, PRRC2C, TCP1, RPF2, KBTBD6, MAP1A, HNRNPUL1, TECR, RPL36, KHDRBS1, ALDOC, ALYREF, HNRNPD, HNRNPF, ATP5PO, RCN1, YWHAZ, NIP7, GYG1, NUDC, KRT14, KARS1, PSMA6, YWHAB,
HSPA9, EPRS1, NIPSNAP1, LIN52, RPL37A, GPC6, EZR, COA6, RAB33B, KRT76, EIF6, DDB1, ATP5F1B, TIAL1, YWHAQ, HSPA1L, NUDT21, HSPD1, PRKAR2A, ILF3, KRT77, H2BC21, SQOR, PLS3, ZNF326,
WDR11, IARS1, GAPDH, VTN, DDX3X, NUDT1, CTPS1, IGF2BP1, POFUT2, PSMB2, PABPN1, HSP90AA2P, F8, BCAS2, DDX1, BAG4, TUFM, PLOD3, ALDH3A2, TUBB2A, MATR3, NKRF, S100A16, CHD4, RNPS1,
EPDR1, CCT8, MIF, IGKV1-5, MCCC2, EFTUD2, TUBA3C, ATG3, DUT, PURA, EXOSC2, LGALS7B, SFN, GABARAPL1, MYBBP1A, RPS14, G3BP1, ANXA1, DDX17, CCT3, MAP7D1, COPB1, PTBP1, NXF1, PPP2R1A,
HNRNPH2, PRDX5, KRT10, LSM2, RAB3GAP2, TRA2A, CLTCL1, SFPQ, ANXA4, DHX57, TENM3, EWSR1, DYNC1H1, KRT9, RPL4, IQGAP2, PLEC, RPL38, VHL, PSMB5, DDX24, SSB, LETM2, KRT3, PABPC4,
FOXK2, MTHFD1, RPL7L1, SDHA, KRT5, DNAJC10, HSPA7, HNRNPA1, PRPF19, GABARAPL2, RDX, DSC2, SNRPB, PHB1, HNRNPC, ALDH9A1, DLAT, CCT5, RBM34, IGHM, SNRPE, NIPSNAP2, RAB39A, KRT24, SET,
CLINT1, SF3B1, GART, CKB, SRSF4, AGL, PSMC4, GSN, ACOX1, PIP, PSMC3, RCC2, CPSF6, RAD21, CLTC, FLNA, DCD, HNRNPA0, ENO1, NSMAF, SNRPD3, TXN, PRPF6, CSE1L, RPLP0,
SRSF2, MARS1, HSBP1, HSPA6, BCKDHA, KRT4, QPCT, HSD17B4, PLRG1, RRS1, TGM1, H2AC4, HSPE1, HNRNPCL1, CCT4, SMARCC2, DHX8, EXOSC9, AIFM1, RSL1D1, CAD, H1-10, TUBB1, GMPPA, S100A9,
HSPA1B, EIF4H, YLPM1, TMEM43, FUS, SSR4, RNMT, CHTOP, PRKCZ, HSP90AA1, APOBEC3B, CAT, PHGDH, GABARAP, FAU, LIN54, DARS1, KRT17, NFKB1, HSPA5, DPP7, RPL22, RASSF1, SUPT16H, RPL28,
HADHA, WDR45B, XRCC6, RBM39, DOK1, TUBA4A, KRT6B, EEF2, MCM5, KHSRP, NIF3L1, GMDS, TSR2, RPL6, KLHL12, NPM1, ALB, POLR1A, PRKCI, CSNK2A1, C8orf33, UBC, GLA, RPS4X, SAMHD1,
CSNK2A2, MRPS22, MPP2, ZCCHC8, RUVBL2, S100A11, RAB15, RBM14, ZNF638, DDX5, PFN1, SQSTM1, CCT6A, MTAP, HNRNPA2B1, TIMM50, LIN37, SRP9, ALDH2, RPS15A, TF, IMPDH2, S100A7, NONO, PRPF38B,
KPNA2, IGHG2, GPC4, CFTR, PRPF39, DNAJB1, ELAVL1, TAGLN2, HSD17B10, IQCB1, PKM, DSP, CARM1, PDIA6, LTV1, PCBP1, ALDH1B1, SPTAN1, RPS19, LRRC47, RO60, SLC25A5, NME1, ATP1A1, STK3,
RFC5, EXOSC1, RPL14, MYBL2, AMPD1, SNRPG, TUBA1C, CDK4, PRDX1, YWHAE, PABPC1, PLOD1, RPS24, RPS25, MYL6, DDOST, H2BC13, PGAM2, STK4, WDFY3, TRAP1, MAT2A, HADHB, DGAT2L7P, PWP1,
EEF1G, OAT, DENND3, RBM28, MAP1LC3A, ACADM, MRPS11, RANBP6, ACTB, FYCO1, RPS9, TMEM160, TARDBP, RPS2, SEC23B, EPB41, HSPH1, SNRPA, B2M, E2F5, RPS17, EEF1A2, NUCLEOLIN, GSTP1, GRSF1,
RPL5, WBP2, CTSB, HP1BP3, HPRT1, SRP14, DDX20, DAZAP1, DNAAF4, VDAC2, H2AZ2, U2SURP, TSR1, RPL24, BEND5, TBC1D15, SRSF9, NUP88, TFDP1, KEAP1, TRIM28, HNRNPA3, CTSA, RPL18, HSP90AB1,
LMNA, EIF4A1, PRMT5, TNRC6B, NACA, SRRT, HSP90AB2P, PRDX2, TFG, TMED10, DHX15, PRKAG1, KRT2, FTSJ3, HNRNPM, MYCBP2, NSFL1C, CYP4Z2P, CLIC1, ZC3H4, ACTA2, RPS13, NEDD4, RPL13, FASN,
COXFA4, DDX27, LGMN, HSDL2, CYP2C8, RPL30, H1-0, RPS3, GRWD1, RPL10A, RPL11, NCOR1, PDXK, EXOSC4, DNAJA1, ZNF510, PRDX6, FLNB, IPO7, MCM3, IGF2BP3, PPP2CA, SAFB2, PRH2, RTCB,
FLNC, TPI1, RPS10, CALU, DOCK7, HDAC3, MTREX, RASSF5, RBL2, ENO2, PUF60, NEK9, RPS23, MTHFD1L, KRT75, SF3B3, VIM, SSBP1, SNX4, SNRPD2, MAP1S, HACD3, JUP, RPL19, PGK1,
AHCY, HNRNPAB, CPSF1, PPA1, UBE3A, GTF2I, SLK, YBX3, LLGL1, SRSF3, FNIP1, SERPINB13, KRT82, MAP4, YAE1, KYAT3, XRCC5, POF1B, PDCD6, GOLGA4, F7, RPS16, EPPK1, RPLP2, RBBP4,
FAM91A1, CNN3, CIZ1, CIRBP, SEC24B, DHX30, SERPINB3, UBA52, TFDP2, SYNCRIP, RPS7, DNAJC7, KRT13, RBM3, NUP214, HAT1, NHERF2, U2AF2, TEX10, U2AF1, RPS18, GNL3, ARF1, SDHB, ATP1A2,
PCBD1, SPTBN1, KRT6C, LYAR, HNRNPR, DDX21, PAICS, C1QBP, PPP1CC, YTHDC2, CALML5, RPTN, HNRNPUL2, RBBP6, ATG4A, PFN2, SNRNP200, RPL23A, GAR1, SLC4A2, HSPA4, CTSH, ATG4B, DKC1, EEF1A1,
YTHDF2, TUBB, ATP5MG, PKP1, PDIA3, DLD, FLG2, RPS5, IQSEC1, RBMXL2, TIA1, EEF1B2, UNC80, HNRNPL, WDR77, RPL26L1, SEC23A, DSG1, TRIM41, CRKL, RPL23, SNRNP70, PEF1, GRB2, PRKDC,
RPL15, ILF2, LARP1, THOC6, NCOA5, ANXA7, NUP210, NAP1L1, MYH9, MRPS14, ZC3HAV1L, RPL21, SERBP1, ATG7, AGO3, RPN1, TRIM21, HSPB1, LIN9, SERPINB4, PRPH, PRKAA1, RBM12B, EIF5A, DCUN1D1,
H4C6, RPL3, CST3, RAB7A, RPS6, RPL10, PPP2R2B, RPL12, RPL7A, LDHA, SRSF10, AGO2, PARK7, FLCN, ATP5F1C, SRSF1, NUDT16L1, C18orf32, FOXK1, RPS20, MYO1B, KRT6A, RBM15B, DHX9, PSMD2,
CUL3, SNRPC, TAF15, SLC25A3, CBR3, ERH, CAPZB, SEC61A1, MDH2, HSPA4L, ATP5F1A, SRSF5, PCMT1, STBD1, CANX, RUVBL1, CCT2, PCNA, ECT2, PSMB1, FBL, HNRNPH3, HSPA8, MSH6
